# regulation of lipid biosynthetic process

Organism: Xenopus tropicalis
Source: Gene Ontology annotations
Aspect: biological process
Evidence codes: IBA biological aspect of ancestor

Any process that modulates the frequency, rate or extent of the chemical reactions and pathways resulting in the formation of lipids.

Genes annotated directly (3):
- LOC100488751 (mid1-interacting protein 1-B): involved in, IBA
- mid1ip1 (MID1 interacting protein 1): involved in, IBA
- thrsp (thyroid hormone responsive): involved in, IBA

Further genes annotated to more specific terms (16):
cnep1r1, crebl2, ctdnep1, dcaf5, erlin1, erlin2, fancd2os, fgfr4, gip, ormdl1, ormdl2, pla2g6, scap, star, tmem221, wdtc1

Identifier: GO:0046890
Synonyms: regulation of lipid anabolism; regulation of lipid biosynthesis; regulation of lipid formation; regulation of lipid synthesis; regulation of lipogenesis
Parent terms: is a regulation of biosynthetic process; is a regulation of lipid metabolic process
Regulates: regulates lipid biosynthetic process
Child terms with annotated genes: regulation of triglyceride biosynthetic process (2); regulation of fatty acid biosynthetic process (5); positive regulation of lipid biosynthetic process (4); regulation of steroid biosynthetic process (7); negative regulation of lipid biosynthetic process (5); regulation of sphingolipid biosynthetic process (3)
